Gene list: H3K27me3 myotube hg19
Species: Homo sapiens
Database: Enrichr library ENCODE Histone Modifications 2015
Set type: genes marked by a histone modification in a cell type, from ChIP-seq
Resource: http://genome.ucsc.edu/ENCODE/downloads.html

Genes (1999):
A4GNT AAA1 AADACL3 AADACL4 ABCA1 ABCA17P ABCA3 ABCA9 ABCC13 ABCC5 ABCG2 ABHD12B ABHD6 ABI3 ABR ACAP1 ACE2 ACER1 ACHE ACKR2 ACO1 ACOT12 ACOT4 ACOX2 ACP5
ACP7 ACR ACSBG1 ACTA1 ACTG2 ACTL6B ACTN2 ADA2 ADAM21P1 ADAM33 ADAM7 ADAM8 ADAMTS20 ADAP1 ADARB2 ADCK2 ADGB ADGRD1 ADGRE3 ADGRF1 ADGRG1 ADGRG2 ADGRG5 ADGRG7 ADH7
ADIPOQ ADM ADORA2B ADRA2A AEBP1 AFAP1L2 AGBL4 AGR3 AGTPBP1 AGTR1 AHCY AHSP AIM2 AJAP1 AK4 AKAIN1 AKR1B15 AKR1C4 AKR1C8 ALDH2 ALKAL2 ALMS1P1 ALOX5AP ALPL AMHR2
AMZ1 ANGPT4 ANKDD1A ANKEF1 ANKFN1 ANKLE1 ANKRD20A5P ANKRD27 ANKRD33B ANKRD45 ANKRD63 ANO4 ANO7 ANOS1 ANPEP ANXA3 AOAH AOC4P AP1M2 AP1S1 APCDD1L APOA4 APOBEC3H APOC2 APOD
APOE APOL4 APOL5 APP AQP10 AQP5 AQP8 ARAP2 ARB2BP ARG2 ARHGAP44 ARHGAP6 ARHGDIG ARHGEF19 ARHGEF3 ARHGEF40 ARL11 ARL14 ARL5C ART1 ARVCF ASB13 ASB14 ASCL1 ASCL3
ASIC1 ASIC4 ASPDH ASPNAT ASRGL1 ATAD3C ATCAY ATF7IP2 ATOH7 ATP1B2 ATP2A3 ATP6V0A4 ATP8B1 ATP9A AVP AWAT1 AZU1 B3GALT5-AS1 B3GAT2 B3GLCT B3GNT3 B3GNT4 B3GNT7 B4GALNT2 B4GALNT4
BAIAP2L1 BAIAP2L2 BANF2 BCAS1 BCL2A1 BCL2L10 BCL2L14 BCORP1 BEND5 BEST2 BET1 BEX1 BHLHA9 BHLHE22 BHLHE41 BMP15 BMP8B BPI BPIFC BRINP1 BRINP3 BRS3 BRSK2 BST2 BTLA
BTN1A1 BTNL3 BTNL8 C11orf40 C12orf42 C12orf56 C16orf82 C16orf96 C19orf38 C1orf146 C1orf226 C1QL1 C1QL4 C1QTNF12 C1QTNF4 C1QTNF5 C1QTNF7 C2CD4A C2orf66 C2orf80 C3P1 C6 C6orf118 C6orf132 C7
CA11 CA14 CA5A CA9 CABP2 CABP5 CABP7 CACNA1A CACNG3 CACTIN-AS1 CADM4 CADPS2 CALY CAMK1D CAMLG CAMSAP3 CAPN11 CAPN12 CAPN6 CAPZA3 CARMN CASC15 CASKIN1 CASP14 CATSPERB
CBLN1 CBLN4 CBS CCDC124 CCDC160 CCDC166 CCDC170 CCDC175 CCDC178 CCDC180 CCDC186 CCDC3 CCDC38 CCDC88B CCKAR CCL18 CCL22 CCL25 CCL28 CCL5 CCNI2 CCNP CCR10 CCR4 CCR7
CD14 CD164L2 CD177 CD1A CD1B CD1C CD24 CD244 CD248 CD36 CD5L CD70 CD74 CD84 CD8A CD8B CDC27 CDC42EP5 CDCP1 CDH1 CDH16 CDH18 CDH7 CDH8 CDKL2
CDKN2A-AS1 CDRT15L2 CDRT15P3 CDRT4 CDRT7 CDYL CEACAM16 CEACAM20 CEACAM22P CECR2 CECR7 CELSR2 CERS4 CFAP144 CFAP276 CFAP46 CFAP47 CFAP58 CFAP91 CFD CGN CGNL1 CHAD CHIT1 CHP2
CHRNA6 CHRNA7 CHRNB2 CHST13 CHST5 CHST6 CHSY3 CIB3 CIMAP1B CIMAP1D CISH CITED4 CIZ1 CKM CLC CLCA3P CLDN1 CLDN11 CLDN18 CLDN2 CLDN23 CLDN25 CLDN3 CLDN7 CLEC14A
CLEC6A CLEC7A CLIC5 CLK3 CLN6 CLTB CLTRN CLUHP3 CLUL1 CLXN CMA1 CMTM2 CMTM4 CMTM8 CNBD2 CNFN CNGB3 CNKSR2 CNN1 CNNM2 CNR2 CNTN1 CNTN4 CNTN5 CNTNAP1
CNTNAP2 CNTNAP5 COBL COL21A1 COL24A1 COL25A1 COL4A3 COL4A4 COL9A2 COL9A3 COLEC12 COLGALT2 CORIN CORO2B COX4I2 COX6B2 COXFA4L3 CPA2 CPNE5 CPNE7 CPNE8 CPXM1 CRABP2 CREB3L3 CREG2
CRHBP CRIPTO CRISP2 CRP CRSP8P CRX CRYAA CRYBG2 CSF2 CSHL1 CSMD1 CSMD3 CSPG4 CTDSP2 CTNNA2 CTNNA3 CTNND2 CTRC CTSG CTSH CTSL3P CTSLP8 CUX1 CXCL5 CXCR5
CYGB CYP11B2 CYP17A1 CYP1A2 CYP24A1 CYP2A7 CYP2F1 CYP2G1P CYP2S1 CYP2W1 CYP3A5 CYP4A11 CYP4F8 CYP4Z1 CYP7A1 CYSLTR1 DACH2 DACT2 DACT3 DAO DAPK2 DBNDD2 DBP DCAF12L2 DCC
DCST1 DCST2 DDN DEFA3 DEFA5 DEFB121 DEFB123 DEFB125 DEFB132 DEGS2 DENND1C DENND2A DGKZ DHDH DHRS7C DIO1 DIPK2B DISP2 DISP3 DKK4 DLEC1 DLG3 DLGAP1 DLGAP3 DLX1
DLX3 DNAAF1 DNAAF6 DNAH12 DNAH17 DNAH2 DNAH3 DNAJC22 DNAJC5G DNASE2 DNASE2B DNM1 DNM3 DNMT3L DOC2A DOC2B DOC2GP DOCK10 DOCK3 DOK5 DPEP2 DPEP3 DPF1 DPP6 DPT
DPY19L2P4 DRAXIN DRC12 DRC7 DRD4 DSC2 DSC3 DSCAM DSCR10 DSP DUOX2 DUOXA2 DUSP26 DUSP9 DYDC1 DYDC2 EBI3 ECHDC2 EDDM3A EDNRA EEF1A1 EEF1DP3 EFCAB12 EFCC1 EFHD1
EFNA1 EFNB3 EGFR EIF4E1B ELANE ELAPOR1 ELAVL4 ELF3 ELOVL2 ELSPBP1 EMBP1 EMILIN2 EMILIN3 ENDOV ENPP2 ENTPD8 ENTREP1 EPB41L3 EPCAM EPHA3 EPHA6 EPN2 EPO EPOR EPPIN
EPPIN-WFDC6 EPS8L1 EPS8L3 ERI1 ERICH5 ESYT3 ETV3L ETV7 EVA1C EVI5 EVI5L EXOC3L2 F2RL1 FAAH2 FABP7 FADS2 FAIM2 FAM106C FAM110C FAM135B FAM171A2 FAM181B FAM20A FAM238C FAM41C
FAM43B FAM47C FAM99B FANK1 FAXC FBLN2 FBLN7 FBN3 FBXO27 FCER1A FCGBP FCGR1CP FCGR3A FCN3 FCRL1 FCRL4 FCRLA FER1L4 FER1L6 FERD3L FGD3 FGF12 FGF20 FGFR3 FHIP1A
FIBIN FKSG29 FLJ22184 FLJ36000 FLJ40194 FLJ42102 FMNL3 FMO9P FNDC7 FOLR2 FOSB FOXD3 FOXD4L1 FOXR1 FOXR2 FPR1 FPR2 FPR3 FRG1BP FRG2C FRMD5 FRMPD1 FRMPD4 FRZB FSCN2
FSHB FSTL4 FSTL5 FTCD FTCDNL1 FUCA1 FUT1 FUT2 FUT2BP FUT3 FUT5 FUT7 FUT9 FXYD4 FXYD5 GAB3 GAB4 GABRA1 GABRA2 GABRA3 GABRA5 GABRB2 GABRB3 GABRG3 GABRQ
GAD2 GAGE10 GAL3ST1 GALNT10 GALNT13 GALNT17 GALNT3 GALNTL6 GALP GALR3 GAREM2 GARIN1B GAS2 GAS7 GBP1P1 GBX2 GCH1 GCK GCOM1 GDAP1L1 GFAP GFPT2 GFRA3 GFRAL GIMAP7
GIPC2 GIPC3 GJB1 GK2 GKN1 GKN2 GLB1L3 GLDC GLI1 GLI2 GLOD5 GLP2R GLRA3 GLS2 GLT1D1 GLUD2 GLYAT GMCL2 GNG7 GNGT2 GNMT GPC5 GPLD1 GPR146 GPR149
GPR15 GPR158 GPR37L1 GPR39 GPR61 GPR65 GPR88 GPX5 GPX6 GREM1 GREM2 GRIA1 GRIA4 GRID2 GRIN2A GRIN2D GRIN3A GRIN3B GRM5 GRM6 GRM7 GRTP1 GRWD1 GSC2 GSDMA
GSTM2P1 GSTM3 GTF2A1L GUCA1A GUSBP5 GYS2 H1-7 H2BC10 H2BC6 H2BC9 H3C7 H3C8 H4C4 HAAO HAPLN3 HAS1 HAS3 HAVCR2 HBA1 HBA2 HBB HBBP1 HBD HBG1 HBG2
HBQ1 HBZ HCAR1 HCAR3 HCFC1R1 HCN1 HDGFL1 HDHD5 HES3 HES4 HES5 HHIP HHIPL1 HK1 HKDC1 HLA-DQA1 HLA-DRB5 HLA-H HMGB3P1 HMGCLL1 HMX1 HNRNPKP3 HOXC12 HP HPCA
HPN HPSE HPVC1 HPYR1 HRH3 HRNR HS3ST4 HS3ST6 HSD11B2 HSDL1 HSF4 HSP90B3P HSPA12B HSPA2 HTR1E HTR2C HTR3D HTR6 HVCN1 HYAL6P HYDIN IAPP ICAM1 ICAM2 ICAM3
ICOSLG IFITM5 IFNA16 IFNL3 IGF2BP1 IGFBP1 IGLL3P IGSF1 IGSF3 IL12A IL17B IL17C IL17D IL17RD IL18R1 IL1RAPL1 IL2 IL27RA IL31 IL40 IL5RA IL7 INKA1 INPP4B INPP5J
INSL3 INTS4P1 IPCEF1 IQCF3 IQGAP3 IQSEC2 IRGC IRX1 ISM2 ITGA2 ITGAD ITGAL ITIH6 ITK ITM2A ITM2B ITPKB ITPRIPL1 IZUMO1R JADE2 KANK3 KCNA4 KCNC1 KCNH8 KCNJ4
KCNK1 KCNK4 KCNK6 KCNMB3 KCNMB4 KCNT2 KCNU1 KCNV1 KCTD14 KCTD8 KDF1 KHDRBS2 KHK KIAA0319 KIAA1217 KIF17 KIF4B KIRREL2 KISS1R KITLG KLB KLC3 KLF1 KLF17 KLF4
KLF8 KLHDC7B KLHL33 KLHL35 KLRG1 KREMEN1 KRT18P55 KRT20 KRT23 KRT40 KRTAP10-2 KRTAP5-1 KRTAP5-2 KRTAP5-6 KSR1 KSR2 L1TD1 L3MBTL1 LALBA LAMB4 LANCL3 LAX1 LBP LCE1A LCK
LCN10 LCN15 LDAF1 LDB2 LDLRAP1 LEP LGR5 LHFPL3 LIFR LIM2 LINC00028 LINC00242 LINC00254 LINC00410 LINC00511 LINC00574 LINC00596 LINC00954 LINC01551 LINC01553 LINC01630 LINC02393 LINC02877 LINGO3 LIPN
LITAF LKAAEAR1 LLGL2 LMNTD1 LMO3 LMTK1 LOC100127888 LOC100128076 LOC100128176 LOC100128811 LOC100129361 LOC100130417 LOC100130581 LOC100130673 LOC100131289 LOC100131320 LOC100131366 LOC100132215 LOC100133286 LOC100134259 LOC100190938 LOC100270679 LOC100286979 LOC100287482 LOC100287814
LOC100287846 LOC100288079 LOC100288814 LOC100289255 LOC100289656 LOC100294362 LOC100499484 LOC100500773 LOC100506035 LOC100506068 LOC100506409 LOC100506810 LOC100506835 LOC100507003 LOC100507043 LOC100507173 LOC100507443 LOC100507588 LOC100507632 LOC100631378 LOC100652791 LOC100861402 LOC147646 LOC149773 LOC150185
LOC151171 LOC151174 LOC152742 LOC153910 LOC253573 LOC254312 LOC255411 LOC255654 LOC283070 LOC284551 LOC284578 LOC284688 LOC284801 LOC286002 LOC338651 LOC338963 LOC339298 LOC339685 LOC375196 LOC388276 LOC388692 LOC388946 LOC388948 LOC389023 LOC389458
LOC389493 LOC389634 LOC390858 LOC400958 LOC401109 LOC401463 LOC440335 LOC441455 LOC442459 LOC494141 LOC503519 LOC641515 LOC643201 LOC643387 LOC643406 LOC643623 LOC643733 LOC643988 LOC644554 LOC644936 LOC645166 LOC646278 LOC646498 LOC646576 LOC653486
LOC653566 LOC728012 LOC728989 LOC93432 LPAL2 LPAR2 LRCH2 LRFN5 LRGUK LRIT1 LRRC10 LRRC10B LRRC2 LRRC25 LRRC37A5P LRRC43 LRRC8D LRRC8E LRRCC1 LRRK2 LRRN1 LRRTM1 LSAMP LTBP1 LUZP2
LVRN LYPD3 LYZ LYZL2 M1AP MACF1 MAD2L2 MADCAM1 MAGEA11 MAGEB10 MAGEL2 MALL MANEAL MANSC1 MAP2K6 MAP3K15 MAP3K21 MAP3K9 MAP6 MAPKAPK3 MARK1 MARK2P9 MAST3 MATK MATN2
MATN3 MB21D2 MCEMP1 MCHR1 MCHR2 MDGA2 MED9 MEGF9 MEIOB MEIOC MELTF-AS1 MEOX1 MEP1B MFAP2 MFHAS1 MFRP MFSD2B MGARP MGAT4C MICAL3 MIP MIR105-2 MIR1179 MIR124-2 MIR1253
MIR1257 MIR1324 MIR147B MIR182 MIR199B MIR204 MIR205 MIR2276 MIR301B MIR302F MIR3150A MIR3150B MIR3154 MIR3194 MIR3648-1 MIR3656 MIR3666 MIR3675 MIR3687 MIR3908 MIR4262 MIR4267 MIR4277 MIR4302 MIR4310
MIR4322 MIR4422 MIR4436A MIR4443 MIR4454 MIR4461 MIR4478 MIR4488 MIR4500HG MIR4518 MIR4524A MIR4632 MIR4679-1 MIR4679-2 MIR4692 MIR4693 MIR4735 MIR4764 MIR4768 MIR4783 MIR4787 MIR4793 MIR4802 MIR490 MIR600HG
MIR642A MIR662 MIR663A MIR7-3 MIR7-3HG MIXL1 MLANA MLNR MLPH MLXIPL MMD2 MMEL1 MMP17 MMP23B MMP24 MMP28 MNX1 MNX1-AS1 MOBP MOGAT2 MOGAT3 MOXD1 MPL MPO MRAP2
MRGPRX2 MRGPRX4 MROH7 MROH7-TTC4 MRTFB MS4A15 MS4A8 MSLN MSLNL MSMB MST1L MST1P2 MSX2P1 MT3 MTLN MTMR7 MTRNR2L1 MUC12 MUC17 MUC4 MUCL1 MYBPC2 MYBPC3 MYCL MYH14
MYL7 MYLK4 MYO10 MYO15B MYO1F MYO3A MYO7B MYOCD MYRF MYRF-AS1 MYT1 MYZAP NAALAD2 NAGS NALF1 NANOG NAP1L2 NAT8B NBPF1 NCAM2 NCCRP1 NCRUPAR NDFIP2 NDST4 NEBL
NEDD9 NEIL1 NES NETO1 NEUROD4 NFE2 NGF NHERF4 NICOL1 NID2 NIM1K NINJ2 NKAPL NKPD1 NKX1-2 NLGN1 NLGN4Y NLRC3 NLRC4 NLRP6 NME5 NMRK2 NMU NMUR1 NOS1
NOSTRIN NOTUM NOVA1 NOX1 NPAS1 NPAS4 NPDC1 NPFFR1 NPFFR2 NPW NR0B1 NR0B2 NR1I3 NR4A1 NRCAM NRG3 NRIP3 NRK NRROS NTF4 NTMT2 NTN4 NTNG1 NUDT10 NUP62CL
NWD2 NXNL1 NXPH3 NXPH4 NYX OAT OCLN OCM2 ODAPH OLFM2 OLFM4 OLFML1 OLR1 OOEP OPCML OPRM1 OR10A5 OR10A7 OR10AD1 OR10G3 OR10J1 OR10J5 OR13C3 OR13C5 OR1A2
OR1D2 OR1I1 OR1L3 OR2A5 OR2B11 OR2K2 OR2W1 OR2W5 OR3A1 OR4D1 OR4D9 OR4F15 OR4F5 OR4F6 OR51B2 OR51B5 OR51F2 OR51G2 OR51L1 OR51M1 OR51S1 OR52B4 OR52D1 OR52E4 OR56B4
OR5AN1 OR5B12 OR5B17 OR5H14 OR5K3 OR5P2 OR6C1 OR6C2 OR6C3 OR6C4 OR6C70 OR6C75 OR6C76 OR7A10 OR7A17 OR7A5 OR7C1 OR7E37P OR8D4 OR8G5 OR9K2 ORM1 ORM2 OTOA OTOP1
OTX1 OXCT1 OXGR1 OXT PABPC1P2 PABPC4L PAGE4 PAH PAIP2B PAK1 PAK6-AS1 PAMR1 PAPOLB PARD6B PARM1 PATL2 PBX4 PCARE PCDH10 PCDH17 PCDH20 PCDHA10 PCDHA2 PCDHA9 PCDHAC1
PCDHAC2 PCDHB1 PCDHB12 PCDHB18P PCDHB19P PCDHGA2 PCP2 PCP4L1 PCTP PCYT1B PDIA2 PECAM1 PENK PERM1 PEX5L PFKFB1 PFKP PGA3 PGBDF PGGHG PGLYRP2 PGPEP1 PHGR1 PHOSPHO1 PHYHIP
PIANP PIK3AP1 PIK3C2B PIK3C2G PIK3CD PIWIL1 PKLR PKP2 PLA2G1B PLAAT5 PLAGL1 PLCXD1 PLCXD3 PLCZ1 PLD5 PLEKHB1 PLEKHG7 PLEKHH2 PLGLA PLIN1 PLIN4 PLIN5 PLK5 PLPP2 PLPPR2
PLPPR3 PLPPR4 PLSCR5 PLVAP PLXDC1 PMCHL2 PNMA3 PNMA5 PODXL2 POF1B PON1 PP12613 PPAN PPAN-P2RY11 PPARA PPDPFL PPEF2 PPFIA1 PPFIA2 PPFIA3 PPFIBP2 PPM1E PPM1J PPM1N PPP1R1A
PPP1R2B PPP1R36 PRAMEF12 PRAP1 PRB3 PRDM7 PRDX2 PRELP PREX2 PRH1-PRR4 PRKCG PRLH PRODH2 PRPH2 PRR15L PRR23B PRR29 PRR30 PRR35 PRRG4 PRRX2 PRSS33 PRSS35 PRSS36 PRSS37
PRSS41 PRSS54 PRSS57 PRTFDC1 PRTG PRTN3 PRXL2A PSG3 PSTPIP1 PTCHD3 PTGES PTGIS PTGS2 PTH PTHLH PTN PTPRD PTPRR PTPRT PTTG2 PVALEF PWWP3B PYY QRFPR RAB19
RAB33A RAB39A RAB3A RAB3B RAB3C RAB3D RAB3IL1 RAB3IP RAB6C RADIL RALYL RAMP2 RAP1GAP2 RARRES2 RASAL3 RASGRF1 RASGRP4 RASL10A RASL10B RASL11B RASSF6 RAX2 RBFOX1 RBM11 RBM20
RBP5 RBP7 RDH13 RDH8 REDIC1 RELB REM1 REM2 RERGL REST RETNLB RFPL1 RGCC RGS11 RGS21 RGS9BP RHBDL3 RHCE RHOBTB1 RHOD RHOXF1 RIIAD1 RIMKLA RIMS2 RIMS3
RIPPLY3 RIT2 RLN3 RMST RNASE2 RNASE2CP RNASE6 RNF125 RNF186 RNF207 RNF222 ROBO1 ROBO2 ROCK1P1 ROPN1B ROR1 RORC RP1-177G6.2 RPGRIP1 RPL13AP17 RPLP0P2 RPP25 RPS25 RPS4Y2 RPS6KA1
RPSA2 RPTN RSL1D1 RTBDN RTKN RTL4 RTN2 RTN4RL2 RTP3 RUNDC3B RXFP1 RXFP3 RYR2 S100A7 S100B S100Z S1PR2 S1PR5 SAA2 SAA2-SAA4 SAA4 SACK1B SACK1C SALL2 SALL3
SAMD14 SAMD3 SATB2 SAXO4 SAXO5 SCAMP5 SCAND3 SCARA3 SCGB1A1 SCGB1B2P SCGB1C1 SCGB1D1 SCGB1D4 SCGB2A1 SCGB2B2 SCHIP1 SCML4 SCN4A SCN7A SCUBE2 SDC1 SDCBP SDHAP3 SDK1 SDR16C5
SEC31B SEMA4A SEMG1 SEPTIN12 SEPTIN4 SEPTIN5 SEPTIN8 SERHL2 SERPINB13 SERPINE2 SET SEZ6L2 SFTPB SGCZ SGK1 SH2D3A SH2D4B SH2D7 SH3GL3 SHC2 SHISA6 SHISA8 SHISAL2A SHROOM1 SIGLEC11
SIGLEC14 SIGLEC16 SIKE1 SKAP1 SLC11A1 SLC12A8 SLC13A2 SLC14A1 SLC15A5 SLC16A12 SLC16A8 SLC16A9 SLC19A3 SLC22A24 SLC22A6 SLC22A8 SLC23A2 SLC25A18 SLC25A36 SLC25A52 SLC26A3 SLC27A3 SLC27A6 SLC29A2 SLC29A4
SLC2A14 SLC2A2 SLC30A10 SLC30A3 SLC34A1 SLC35F1 SLC35F2 SLC37A2 SLC37A3 SLC38A3 SLC39A12 SLC40A1 SLC47A2 SLC4A11 SLC4A3 SLC4A5 SLC4A9 SLC51A SLC52A1 SLC5A2 SLC5A5 SLC5A7 SLC68A1 SLC6A15 SLC7A13
SLC7A4 SLC7A9 SLC9A5 SLC9C2 SLCO1C1 SLCO4A1 SLITRK1 SLITRK2 SLITRK4 SLITRK5 SMIM10L2A SMIM21 SMIM24 SMIM43 SMIM45 SMOC2 SMPDL3B SMTNL1 SNAI1 SNAI3 SNAPC3 SNAR-B1 SNAR-B2 SNCB SNN
SNORD123 SNRPD2P2 SNTG1 SNX12 SNX16 SNX20 SNX22 SNX31 SNX32 SOCS2 SORCS1 SOWAHA SOWAHD SOX18 SOX5 SP7 SP8 SPAG1 SPANXN5 SPATA13 SPATA18 SPATA19 SPATA22 SPATA31D5P SPATA31J1
SPATA6L SPATC1 SPATC1L SPEM2 SPHKAP SPIB SPINK2 SPINK8 SPINT4 SPMAP2 SPMIP9 SPN SPNS3 SPOCK1 SPOCK3 SPP2 SPR SPRR1B SPRR2A SPRR2E SPRY3 SPTBN4 SPTLC2 SPZ1 SRARP
SRRM4 SRY SSC4D SSTR1 SSTR4 ST6GALNAC1 ST6GALNAC2 ST8SIA1 ST8SIA4 ST8SIA6 STAC2 STARD13 STAT5A STEAP4 STMN3 STON2 STRC STRIP2 STX11 STX1B STXBP2 SULT1A1 SULT1A2 SULT1C2 SULT6B1
SUN3 SUSD3 SV2A SV2C SYCE3 SYCN SYNE2 SYNGR3 SYNM SYNPO SYT10 SYT12 SYT14L SYT16 SYT9 TACC1 TACR2 TACR3 TACSTD2 TAFA5 TAGLN3 TAS2R38 TAS2R40 TAS2R8 TAS2R9
TBATA TBC1D3 TBC1D3F TBC1D3P1-DHX40P1 TBC1D3P5 TBPL2 TBX10 TBX19 TBXA2R TCEAL2 TCEAL6 TCERG1L TCF21 TCHHL1 TCL1A TCL6 TECTA TECTB TEKT2 TEKTL1 TENM2 TERB2 TESK2 TESPA1 TET1
TEX101 TEX19 TEX28 TFAP2C TG TGM2 THBS2 THEMIS THOC6 THTPA TKTL1 TLCD4-RWDD3 TLE6 TLR10 TM4SF5 TMC6 TMEM121B TMEM132C TMEM132D TMEM145 TMEM150C TMEM151A TMEM161A TMEM178A TMEM202
TMEM213 TMEM216 TMEM221 TMEM235 TMEM252 TMEM35A TMEM38B TMEM45B TMEM52B TMEM54 TMEM8B TMPRSS11B TMPRSS11F TNC TNFAIP2 TNFRSF10A TNFRSF10A-DT TNFRSF10C TNFRSF13C TNFRSF1B TNFRSF8 TNFSF10 TNFSF9 TNIP3 TNK1
TNNI3 TOX TOX3 TP53INP2 TPD52L3 TPSG1 TPTEP1 TRANK1 TRAPPC4 TRARG1 TREH TRHDE TRHR TRIB3 TRIM36 TRNP1 TRPA1 TRPC2 TRPC3 TRPC5 TRPC6 TRPM1 TRPM8 TSGA13 TSHR
TSHZ2 TSLP TSPAN15 TSPAN2 TSPAN8 TSSK1B TTC28 TTC39A TTC7B TTC9B TTLL11 TTPA TTTY5 TUBA4A TUBA4B TUBA8 TUBB4A TUBB8 TULP1 TXNDC5 TYMP UCA1 UGT1A10 UGT2A2 UNC5D
UNC93A UOX UPK1B UPK2 UPP1 UPRT URB1 URB1-DT UROC1 USP18 USP32P1 UTS2 VAT1L VAV1 VAV3 VIL1 VMO1 VPS13D VPS18 VSIG8 VSTM2L VWA5B2 VWC2 VWCE WASH2P
WBP2NL WFDC10A WFDC10B WFDC8 WFDC9 WIF1 WNT10B WNT16 WNT8A XKR4 XKR5 ZBBX ZBTB32 ZBTB42 ZC3HAV1L ZCCHC13 ZDHHC11 ZDHHC15 ZDHHC19 ZDHHC9 ZFAND6 ZFP3 ZMAT1 ZNF114 ZNF204P
ZNF223 ZNF296 ZNF385C ZNF483 ZNF595 ZNF7 ZNF705A ZNF718 ZNF763 ZNF792 ZNF793 ZNF804A ZNF815P ZNF853 ZNF883 ZNF890P ZP1 ZPBP ZSCAN1 ZSCAN10 ZSCAN18 ZSCAN23 ZSWIM5 ZYG11A
